destruction
Homo sapiens, Harmonizome dataset GeneRIF Biological Term Annotations

Set type: biological term
Association: gene-biological term associations from literature-supported statements describing functions of genes
Measurement: association by literature curation

Genes (269):
ACE ACE2 ACP5 ADAMTS4 ADAMTS5 ADIPOQ ADIPOR1 AGTRAP AIRE AMER1 ANAPC10 ANXA2 APC APOE APP ATM ATR AURKA AXIN1 BAX BDNF BSG BTRC CABIN1 CACYBP
CALR CCL2 CCL3 CCL3L1 CCL3L3 CCNA2 CCNB1 CCND1 CCT2 CD151 CD28 CD4 CD40 CD40LG CD47 CD70 CDC20 CDC23 CDC25A CDC27 CDC6 CDH1 CDK1 CDKN1B CDT1
CFLAR CFTR CHEK1 CHI3L1 CKAP2 CKS1B COL18A1 COL2A1 CR1 CRP CSF1 CSNK1A1 CTSB CTSG CTSL CUEDC2 CUL1 CXCL10 CXCL12 CXCL16 CXCL2 CXCL8 CYP2B6 DDR2 DEFA1
DEPTOR DIABLO DKK1 DNMT3B DPP9 DSP DTL EGLN3 ELN EPAS1 EPO ERAP1 ERAP2 ERBB2 F2RL1 FAS FBLN5 FBXO5 FBXW7 FBXW8 FCRL3 FOXP3 FPR2 FZR1 GADD45B
GLI2 GLRX2 GLS GPX1 GRIN1 GRM2 GZMB HGF HIF1A HLA-DQB1 HLA-DRB1 HMGB1 HMOX1 HNRNPD HP HPSE HSP90AA1 HSPB1 HTRA1 HUWE1 ICAM1 ID1 ID2 IDE IFNG
IGFBP3 IL15 IL16 IL17A IL18 IL1A IL1B IL21R IL23A IL27 IL3 IL6 IL7 ITGA5 ITGAE ITGAL JAM3 KCNK3 KMT5A KRAS KREMEN1 LEP LEPR LRP1 LRP5
MAG MAPK14 MAPK15 MAPK8 MARVELD2 MCL1 MDM2 MIF MIR18A MIR223 MMP1 MMP10 MMP13 MMP2 MMP3 MMP7 MMP9 MRC2 MYC MYCN NAT2 NDRG2 NFKB1 NFKB2 NOD2
NR2F2 NR4A2 NTRK2 ORC1 OSM PAX2 PCNA PIK3CG PLA2G4A PLAT PLEC PLK1 PPARG PPL PRF1 PRKCZ PTGS2 PTH PTHLH PTK2 PTPN1 PTPN22 PTTG1 RACGAP1 RACK1
RHOBTB2 RICTOR S100A8 SAA1 SALL2 SAMHD1 SDC1 SERPINB2 SERPINB9 SERPINF1 SFRP1 SGK1 SIAH1 SIRPA SKP1 SKP2 SLAMF7 SMAD4 SMARCB1 SOCS3 SOD1 SOST SPAG16 SPARC SPINK1
SPP1 SPTAN1 SRC STAT1 STAT2 STAT3 STUB1 TALDO1 TERT TF TFF1 TG TGFB1 TGM2 TK1 TLR2 TLR3 TLR4 TNC TNF TNFAIP3 TNFRSF10A TNFRSF10B TNFRSF11B TNFRSF25
TNFSF10 TNFSF11 TNFSF14 TNFSF15 TOP2A TPO TRAF1 TRPC4AP TRRAP TSC2 TUBB4A USP37 VCP VEGFA VEGFC WEE1 WNT3A WNT7A ZDHHC9
